GO term: protein insertion into mitochondrial outer membrane
Species: Schizosaccharomyces pombe
Database: Gene Ontology annotations
Description: The process comprising the insertion of proteins from outside the organelle into the mitochondrial outer membrane, mediated by large outer membrane translocase complexes.
Identifier: GO:0045040
Synonyms: mitochondrial outer membrane protein import; protein import into mitochondrial outer membrane; protein transport into mitochondrial outer membrane
Parent terms: is a outer mitochondrial membrane organization; is a protein insertion into mitochondrial membrane
Child terms with annotated genes: alpha helical protein insertion into mitochondrial outer membrane (3); beta barrel protein insertion into mitochondrial outer membrane (11)
Aspect: biological process
Evidence codes: IBA biological aspect of ancestor; IEA electronic annotation; ISO sequence orthology; NAS non-traceable author statement

Genes annotated directly (7):
- mim2 (protein mim2): involved in, NAS PMID:33138913; IEA; IBA
- mim1 (MIM complex subunit Mim1): involved in, NAS PMID:33138913
- SPOM_SPAC4H3.01 (DNAJ domain-containing protein type Caj1/Djp1): involved in, ISO
- mdm12 (ERMES complex subunit MDM12): involved in, IEA
- mmm1 (ERMES complex subunit Mmm1): involved in, IEA
- SPOM_SPBC3E7.11C (DNAJ domain-containing protein type Caj1/Djp1): involved in, ISO
- mdm10 (Mdm10/Mdm12/Mmm1 complex subunit Mdm10): involved in, IBA; IEA

Genes annotated directly: involved in, IBA (4):
sam50 mtx1 mtx2 tom7

Complexes and other annotated entities (1):
- MIM mitochondrial import complex: involved in, NAS PMID:33138913

Further genes annotated to more specific terms (7):
- tim10 (Tim9-Tim10 complex subunit Tim10)
- tim9 (Tim9-Tim10 complex subunit Tim9)
- tom20 (TOM complex subunit Tom20)
- tom40 (TOM complex subunit Tom40)
- tom5 (TOM complex subunit Tom5)
- tom6 (uncharacterized protein)
- tom70 (TOM complex subunit Tom70)
